Organism: Homo sapiens
Source: Enrichr library Jensen COMPARTMENTS
Set type: proteins located in a subcellular compartment
Resource: http://compartments.jensenlab.org/

Genes (11):
- BMAL1 (basic helix-loop-helix ARNT like 1)
- CLOCK (clock circadian regulator)
- DDX25 (DEAD-box helicase 25)
- EIF4E (eukaryotic translation initiation factor 4E)
- MAEL (maelstrom spermatogenic transposon silencer)
- PIWIL1 (piwi like RNA-mediated gene silencing 1)
- PIWIL2 (piwi like RNA-mediated gene silencing 2)
- TDRD1 (tudor domain containing 1)
- TDRD5 (tudor domain containing 5)
- TDRD6 (tudor domain containing 6)
- TDRD7 (tudor domain containing 7)

Gene set: Chromatoid body
